# bone development disease

Organism: Xenopus tropicalis
Source: Alliance of Genome Resources disease annotations
Further genes annotated only to more specific terms: 512
Evidence codes: IEA electronic annotation

A bone disease that results in abnormal growth and development located in bone or located in cartilage.

Associated genes (38):
- smad4 (SMAD family member 4): implicated via orthology, IEA based on SMAD4 (Hsa)
- csf1r (colony stimulating factor 1 receptor): implicated via orthology, IEA based on Csf1r (Rno)
- fto (FTO alpha-ketoglutarate dependent dioxygenase): implicated via orthology, IEA based on FTO (Hsa)
- npr3 (natriuretic peptide receptor 3): implicated via orthology, IEA based on NPR3 (Hsa)
- acan (aggrecan): marker via orthology, IEA based on Acan (Rno) | implicated via orthology, IEA based on ACAN (Hsa)
- prkg2 (protein kinase cGMP-dependent 2): implicated via orthology, IEA based on Prkg2 (Rno)
- lbr (lamin B receptor): implicated via orthology, IEA based on LBR (Hsa)
- lrp4 (LDL receptor related protein 4): implicated via orthology, IEA based on lrp4 (Dre)
- vdr (vitamin D receptor): implicated via orthology, IEA based on VDR (Hsa)
- wwox (WW domain containing oxidoreductase): implicated via orthology, IEA based on Wwox (Rno)
- puf60 (poly(U) binding splicing factor 60KDa): implicated via orthology, IEA based on PUF60 (Hsa)
- tg (thyroglobulin): implicated via orthology, IEA based on Tg (Rno)
- flnb (filamin B): implicated via orthology, IEA based on FLNB (Hsa)
- npr2 (natriuretic peptide receptor 2): implicated via orthology, IEA based on Npr2 (Mmu)
- hnrnph1 (heterogeneous nuclear ribonucleoprotein H1): implicated via orthology, IEA based on HNRNPH1 (Hsa)
- trim37 (tripartite motif containing 37): implicated via orthology, IEA based on TRIM37 (Hsa)
- met (MET proto-oncogene, receptor tyrosine kinase): implicated via orthology, IEA based on MET (Hsa)
- arcn1 (archain 1): implicated via orthology, IEA based on ARCN1 (Hsa)
- tnfrsf11a (tumor necrosis factor receptor superfamily member 11a): implicated via orthology, IEA based on TNFRSF11A (Hsa)
- tshr (thyroid stimulating hormone receptor): implicated via orthology, IEA based on Tshr (Rno)
- gh2 (growth hormone 2): implicated via orthology, IEA based on GH1 (Hsa), Gh1 (Rno) | marker via orthology, IEA based on Gh1 (Rno)
- lmbr1 (limb development membrane protein 1): implicated via orthology, IEA based on lmbr-1 (Cel)
- tbce (tubulin folding cofactor E): implicated via orthology, IEA based on TBCE (Hsa)
- ghrl (ghrelin): marker via orthology, IEA based on GHRL (Hsa)
- nsd1 (nuclear receptor binding SET domain protein 1): implicated via orthology, IEA based on NSD1 (Hsa)
- gnpnat1 (glucosamine-phosphate N-acetyltransferase 1): implicated via orthology, IEA based on GNPNAT1 (Hsa)
- pappa2 (pappalysin 2): implicated via orthology, IEA based on PAPPA2 (Hsa)
- csgalnact1 (chondroitin sulfate N-acetylgalactosaminyltransferase 1): implicated via orthology, IEA based on CSGALNACT1 (Hsa)
- ghr (growth hormone receptor): implicated via orthology, IEA based on GHR (Hsa)
- tm7sf2 (transmembrane 7 superfamily member 2): implicated via orthology, IEA based on LBR (Hsa)
- lmbr1l (limb development membrane protein 1-like): implicated via orthology, IEA based on lmbr-1 (Cel)
- hspa9 (heat shock protein family A (Hsp70) member 9): implicated via orthology, IEA based on HSPA9 (Hsa)
- pkdcc.2 (protein kinase domain containing, cytoplasmic): implicated via orthology, IEA based on PKDCC (Hsa)
- mdm2 (MDM2 proto-oncogene): implicated via orthology, IEA based on MDM2 (Hsa)
- nae1 (NEDD8 activating enzyme E1 subunit 1): implicated via orthology, IEA based on NAE1 (Hsa)
- igf1 (insulin like growth factor 1): implicated via orthology, IEA based on IGF1 (Hsa) | marker via orthology, IEA based on Igf1 (Rno)
- ghsr (growth hormone secretagogue receptor): implicated via orthology, IEA based on GHSR (Hsa)
- gsc (goosecoid homeobox): implicated via orthology, IEA based on GSC (Hsa)

Identifier: DOID:0080006
Synonyms: bone dysplasia; bone dysplasias; developmental bone disease; developmental bone diseases
Parent terms: is a bone disease; is a Developmental Disease
Child terms with annotated genes: Marshall-Smith syndrome (1); developmental dysplasia of the hip (3); kyphomelic dysplasia (1); craniolenticulosutural dysplasia (2); Miura type epiphyseal chondrodysplasia (1); STAD syndrome (1); FICUS syndrome (1); kyphomelic dysplasia, Itai-Ikegawa type (1); Elsahy-Waters syndrome (1); vitamin D-dependent rickets (4); mandibuloacral dysplasia (2); split hand-foot malformation (5); camptodactyly-tall stature-scoliosis-hearing loss syndrome (1); Lenz-Majewski hyperostotic dwarfism (1); Malan syndrome (1); SHOX-related short stature (1); clubfoot (13); Proteus syndrome (1); Marfan syndrome (32); KBG syndrome (1); dysostosis (173); osteochondrodysplasia (237); nevoid basal cell carcinoma syndrome (5); Acro-Osteolysis (2); Short Stature, Facial Dysmorphism, and Skeletal Anomalies with or without Cardiac Anomalies (1); Gigantism (2); Bent Bone Dysplasia Syndrome (2); Dwarfism (136)
